Kinase: CDK19 (cyclin dependent kinase 19)
Species: Homo sapiens
Database: PTMsigDB
Category: kinase substrate sites curated by PhosphoSitePlus

Substrates and sites (3):
- EIF3F (eukaryotic translation initiation factor 3 subunit F): T119; S46
- NOTCH1 (notch receptor 1): S2513; T2511; S2516
- PAK1 (p21 (RAC1) activated kinase 1): S174
